nipple morphogenesis (GO:0060658)
Mus musculus, miEAA, GO Annotations indirect mature

microRNAs (1):
- mmu-miR-297a-5p
